# MYORG

Organism: Homo sapiens
Source: miEAA, miRTarBase mature

microRNAs (38):
hsa-miR-1260b hsa-miR-130b-5p hsa-miR-142-5p hsa-miR-186-5p hsa-miR-210-3p hsa-miR-2113 hsa-miR-218-5p hsa-miR-3133 hsa-miR-3140-3p hsa-miR-340-5p hsa-miR-342-3p hsa-miR-377-3p hsa-miR-4716-3p hsa-miR-4723-5p hsa-miR-4753-3p hsa-miR-4768-5p hsa-miR-4779 hsa-miR-5590-3p hsa-miR-568 hsa-miR-5698 hsa-miR-636 hsa-miR-6515-3p hsa-miR-6771-3p hsa-miR-6793-3p hsa-miR-6794-5p
hsa-miR-6799-5p hsa-miR-6809-3p hsa-miR-6817-3p hsa-miR-6825-5p hsa-miR-6833-3p hsa-miR-6844 hsa-miR-6870-5p hsa-miR-6873-3p hsa-miR-7110-3p hsa-miR-7111-5p hsa-miR-8064 hsa-miR-8485 hsa-miR-935
